# Br140 (Bromodomain-containing protein, 140kD)

Organism: Drosophila melanogaster
Source: TransmiR v3, ChIP-seq

Level 1: binding at a predicted promoter (68):
dme-mir-998, dme-mir-4955, dme-mir-iab-8, dme-mir-8, dme-mir-2282, dme-bantam, dme-mir-14, dme-mir-4942, dme-mir-1010, dme-mir-4919, dme-mir-9384, dme-mir-4970, dme-mir-4962, dme-mir-11, dme-mir-2491, dme-mir-9378, dme-mir-2a-2, dme-mir-304, dme-mir-263a, dme-mir-986, dme-mir-4915, dme-mir-4943, dme-mir-4944, dme-mir-279, dme-mir-4972,
dme-mir-34, dme-mir-4913, dme-mir-2b-1, dme-mir-375, dme-mir-307a, dme-mir-2500, dme-mir-4912, dme-mir-9370, dme-mir-252, dme-mir-4984, dme-mir-305, dme-mir-4968, dme-mir-9379, dme-mir-9374, dme-mir-277, dme-mir-276a, dme-mir-2493, dme-mir-4949, dme-mir-184, dme-mir-9382, dme-mir-2281, dme-mir-9371, dme-mir-2492, dme-mir-4953, dme-mir-9377,
dme-mir-997, dme-mir-283, dme-mir-9380, dme-mir-275, dme-mir-12, dme-mir-996, dme-mir-2a-1, dme-mir-2b-2, dme-mir-4946, dme-mir-4951, dme-mir-2279, dme-mir-308, dme-mir-967, dme-mir-4987, dme-mir-33, dme-mir-10404, dme-mir-1005, dme-mir-4974
